# COQ9

Organism: Saccharomyces cerevisiae
Source: YeastEnrichr library PPI Hubs BioGRID 2018
Set type: interaction partners of the named gene

Genes (69):
- ACC1 (acetyl-CoA carboxylase ACC1)
- ACO1 (aconitate hydratase ACO1)
- ADCK3
- ADI1 (acireductone dioxygenase (Ni2+-requiring))
- AIP5 (Aip5p)
- APE1 (metalloaminopeptidase APE1)
- CAJ1 (Caj1p)
- CAT5 (putative monooxygenase CAT5)
- CCR4 (CCR4-NOT core exoribonuclease subunit CCR4)
- CDC10 (septin CDC10)
- CIT1 (citrate (Si)-synthase CIT1)
- COQ11 (ubiquinone biosynthesis protein COQ11)
- COQ21 (Coq21p)
- COQ3 (hexaprenyldihydroxybenzoate methyltransferase)
- COQ4 (ubiquinone biosynthesis protein COQ4)
- COQ5 (2-hexaprenyl-6-methoxy-1,4-benzoquinone methyltransferase)
- COQ6 (putative N,N-dimethylaniline monooxygenase COQ6)
- COQ8 (protein kinase COQ8)
- COR1 (ubiquinol--cytochrome-c reductase subunit COR1)
- COX12 (cytochrome c oxidase subunit VIb)
- COX4 (cytochrome c oxidase subunit IV)
- COX6 (cytochrome c oxidase subunit VI)
- DHH1 (DExD/H-box ATP-dependent RNA helicase DHH1)
- ESC1 (Esc1p)
- GAD1 (glutamate decarboxylase GAD1)
- HSP82 (Hsp90 family chaperone HSP82)
- KGD1 (alpha-ketoglutarate dehydrogenase KGD1)
- MMT1 (Mmt1p)
- MMT2 (Mmt2p)
- MNP1 (mitochondrial 54S ribosomal protein bL12m MNP1)
- MPM1 (Mpm1p)
- MRP1 (mitochondrial 37S ribosomal protein mS43 MRP1)
- MRP21 (mitochondrial 37S ribosomal protein bS21m MRP21)
- MSH1 (mismatch repair ATPase MSH1)
- MXR1 (peptide-methionine-S-sulfoxide reductase)
- PAT1 (deadenylation-dependent mRNA-decapping factor PAT1)
- PDA1 (pyruvate dehydrogenase (acetyl-transferring) subunit E1 alpha)
- PDB1 (pyruvate dehydrogenase (acetyl-transferring) subunit E1 beta)
- PDX3 (pyridoxamine-phosphate oxidase PDX3)
- PET9 (ADP/ATP carrier protein PET9)
- PMC1 (calcium-transporting ATPase PMC1)
- PRE1 (proteasome core particle subunit beta 4)
- PRE10 (proteasome core particle subunit alpha 7)
- PRE8 (proteasome core particle subunit alpha 2)
- PRE9 (proteasome core particle subunit alpha 3)
- PTC7 (type 2C protein phosphatase PTC7)
- QCR2 (ubiquinol--cytochrome-c reductase subunit 2)
- RDI1 (Rdi1p)
- RPB2 (DNA-directed RNA polymerase II core subunit RPB2)
- RPB8 (DNA-directed RNA polymerase core subunit RPB8)
- RPS20 (40S ribosomal protein uS10 RPS20)
- RPS28B (40S ribosomal protein eS28 RPS28B)
- RPS7A (40S ribosomal protein eS7 RPS7A)
- RTN1 (Rtn1p)
- SDH2 (succinate dehydrogenase iron-sulfur protein subunit SDH2)
- SEC21 (coatomer subunit gamma)
- SEC28 (coatomer subunit epsilon)
- SEC9 (Sec9p)
- SSB2 (Hsp70 family ATPase SSB2)
- SSC1 (Hsp70 family ATPase SSC1)
- SSE1 (adenyl-nucleotide exchange factor SSE1)
- STF1 (ATPase-binding protein)
- TPS1 (alpha,alpha-trehalose-phosphate synthase (UDP-forming) TPS1)
- TSL1 (trehalose 6-phosphate synthase/phosphatase complex subunit)
- TUF1 (translation elongation factor Tu)
- TUP1 (chromatin-silencing transcriptional regulator TUP1)
- UGP1 (UTP glucose-1-phosphate uridylyltransferase)
- UTP18 (Utp18p)
- XRN1 (chromatin-binding exonuclease XRN1)
